# Nonimmune Chronic Idiopathic Neutropenia, Adult

Organism: Rattus norvegicus
Source: Rat Genome Database disease ontology annotations
Evidence codes: ISO sequence orthology

Genes annotated directly (2):
- Tert (telomerase reverse transcriptase): ISO PMID:22133767
- Gfi1 (growth factor independent 1 transcriptional repressor): ISO from CTD; ISO from OMIM; ISO from ClinVar PMID:12778173

Identifier: DOID:9006946
Synonyms: NI-CINA; Nonimmune Chronic Idiopathic Neutropenia of Adults
Parent terms: is a neutropenia; is a genetic disease
